Organism: Homo sapiens
Source: Enrichr library KEA 2015
Set type: substrates of a kinase
Resource: http://amp.pharm.mssm.edu/Enrichr

Genes (23):
BAD, CDKN1B, CEBPB, CREB1, DAPK1, ESR1, FLNA, FOS, GMFB, GSK3B, LBR, NFATC4, NOS1, RELA, RPS6, RPS6KA1, RPS6KA5, RPTOR, SLC9A1, SRF, STK11, TNNI3, TSC2

Gene list: RPS6KA6
